Cell type: double negative thymocyte 2, thymus
Species: Homo sapiens
Database: Human Reference Atlas ASCT+B tables
Located in: thymus subcapsular epithelium
Organ: thymus
References: Lavaert M, Liang KL, Vandamme N, Park JE, Roels J, Kowalczyk MS, Li B, Ashenberg O, Tabaka M, Dionne D, Tickle TL, Slyper M, Rozenblatt-Rosen O, Vandekerckhove B, Leclercq G, Regev A, Van Vlierberghe P, Guilliams M, Teichmann SA, Saeys Y, Taghon T. Integrated scRNA-Seq Identifies Human Postnatal Thymus Seeding Progenitors and Regulatory Dynamics of Differentiating Immature Thymocytes. Immunity. 2020 Jun 16;52(6):1088-1104.e6. doi: 10.1016/j.immuni.2020.03.019. Epub 2020 Apr 17. PMID: 32304633.; https://doi.org/10.1016/j.immuni.2020.03.019; https://doi.org/10.3389/fimmu.2019.00447.

Gene markers (10):
BCL11B, CD34, CD3E, CD44, CD7, GATA3, MME, PTCRA, SPI1, TCF7

Protein markers (2):
- CD5-
- CD7+
